cataract 27
Homo sapiens, Rat Genome Database disease ontology annotations

A cataract that has material basis in mutation in the region 2p12.

Identifier: DOID:0110233
Synonyms: cataract 27 nuclear progressive; Cataract, Congenital, Nuclear Progressive; CCNP; CTRCT27; nuclear progressive cataract
Parent terms: is a genetic disease; is a cataract
Evidence codes: EXP inferred from experiment; IAGP association of genotype and phenotype

Genes annotated directly (2):
- GJA8 (gap junction protein alpha 8): EXP from CTD PMID:14627691
- PAX6 (paired box 6): IAGP PMID:22393272
